Organism: Dictyostelium discoideum
Source: Gene Ontology annotations
Aspect: molecular function
Evidence codes: IEA electronic annotation

Genes annotated directly (1):
- DDB_G0282159 (hypothetical protein): enables, IEA

Further genes annotated to more specific terms (4):
DDB_G0267582, DDB_G0276801, DDB_G0277515, DDB_G0285299

GO term: symporter activity
Enables the active transport of a solute across a membrane by a mechanism whereby two or more species are transported together in the same direction in a tightly coupled process not directly linked to a form of energy other than chemiosmotic energy.
Identifier: GO:0015293
Parent terms: is a secondary active transmembrane transporter activity
Child terms with annotated genes: solute:monoatomic cation symporter activity (4)
